TG(18:3(6Z,9Z,12Z)/15:0/20:5(5Z,8Z,11Z,14Z,17Z))
Homo sapiens, Harmonizome dataset HMDB Metabolites of Enzymes

Link: http://www.hmdb.ca/metabolites/HMDB52869
Set type: metabolite
Association: protein-metabolite associations by manual literature curation
Measurement: association by literature curation

Genes (34):
MTTP APOA5 CPT2 APOB DGAT2 CPT1B MOGAT1 LPL PNLIPRP2 APOA1 SLC27A1 LIPF LIPA CD36 DGAT1 LIPE P4HB APOC3 CES1 APOA4 PNPLA3 CEL LIPG MOGAT2 MGLL
MOGAT3 PNLIPRP1 PNPLA4 CPT1A LIPC APOE PLB1 PNLIP CETP
